# autosomal recessive congenital indifference to pain

Organism: Mus musculus
Source: Alliance of Genome Resources disease annotations
Evidence codes: IEA electronic annotation

A neuropathy characterized by complete absence of pain perception with no impairment of other sensory, motor, or autonomic modalities that has material basis in homozygous or compound heterozygous loss-of-function mutation in the SCN9A gene on chromosome 2q24. Hyposmia or anosmia is also common.

Associated genes (1):
- Scn9a (sodium channel, voltage-gated, type IX, alpha): implicated via orthology, IEA based on SCN9A (Hsa)

Identifier: DOID:0070688
Synonyms: asymbolia for pain; CHANNELOPATHY-ASSOCIATED CONGENITAL INSENSITIVITY TO PAIN, AUTOSOMAL RECESSIVE; CIP; Congenital Analgesia, Autosomal Recessive; congenital indifference to pain, autosomal recessive
Parent terms: is a autosomal recessive disease; is a neuropathy; is a Channelopathies; is a Congenital Pain Insensitivity
